Organism: Mus musculus
Source: RegNetwork

Targets (61):
Cnot9 Col1a2 Cryab Ctnnb1 Cyp26a1 Ep300 Esr2 Esrrb Esrrg Fas Fli1 Flii Grip1 H1f0 Hnf4a Hoxb1 Hoxb4 Hoxd4 Lamb1 Lgals12 Mapk14 Mdk Med1 Ncoa2 Nkx2-1
Nr0b1 Nr0b2 Nr1d1 Nr1d2 Nr1h3 Nr1h4 Nr1i2 Nr1i3 Nr2c2ap Nr2e1 Nr2f6 Nr4a1 Nr4a2 Nr5a1 Nr5a2 Nrbf2 Pcp2 Pou5f1 Ppard Pparg Pus1 Rara Rars1 Rorc Rxra
Rxrb Scd1 Sorbs3 Tgfbr3 Tgm1 Tgm2 Thrb Tie1 Trh Ucp1 Vdr

Regulator: Rarg (retinoic acid receptor, gamma)
